organelle envelope
Gallus gallus, Gene Ontology annotations

A double membrane structure enclosing an organelle, including two lipid bilayers and the region between them. In some cases, an organelle envelope may have more than two membranes.

Identifier: GO:0031967
Parent terms: is a cellular anatomical structure; part of membrane-bounded organelle; part of intracellular organelle
Child terms with annotated genes: nuclear envelope (291); mitochondrial envelope (540); organelle inner membrane (361); organelle outer membrane (149); organelle envelope lumen (63)
Aspect: cellular component
Further genes annotated only to more specific terms: 819
Evidence codes: IEA electronic annotation

Genes annotated directly (2):
- LBR (lamin B receptor): located in, IEA
- VRK2 (VRK serine/threonine kinase 2): located in, IEA
